NOMO1
Homo sapiens, Harmonizome dataset Pathway Commons Protein-Protein Interactions

NODAL modulator 1. This gene encodes a protein originally thought to be related to the collagenase gene family. This gene is one of three highly similar genes in a region of duplication located on the p arm of chromosome 16. These three genes encode closely related proteins that may have the same function. The protein encoded by one of these genes has been identified as part of a protein complex that participates in the Nodal signaling pathway during vertebrate development. Mutations in ABCC6, which is located nearby, rather than mutations in this gene are associated with pseudoxanthoma elasticum (PXE). [provided by RefSeq, Jul 2008] (NCBI Entrez Gene Database, 23420)

Link: http://www.ncbi.nlm.nih.gov/gene/23420
Set type: interacting protein
Association: protein-protein associations from low-throughput or high-throughput protein-protein interaction data
Measurement: association by data aggregation

Genes (626):
A2M, AARS1, ABCD1, ACLY, ACOT8, ACP2, ACSL1, ACSL3, ACSL4, ACTG1, ACTG2, ACTN1, ACTN2, ACTN3, ACTN4, ADGRE5, ADK, ADNP, AFG3L2, AGPAT5, AGPS, AHCY, AIFM1, AIMP1, AKAP8L,
ALAD, ALDH18A1, ALDH1L2, ALDH2, ALDH3A2, AP1B1, AP2B1, AP3B1, APEH, APMAP, ARFGEF1, ARFGEF2, ARHGAP4, ARHGEF2, ARHGEF7, ARL8B, ASAH1, ATAD1, ATAD3A, ATAD3B, ATAD3C, ATF7IP, ATG7, ATL3, ATP1A1,
ATP1A2, ATP1A3, ATP1A4, ATP1B3, ATP2A1, ATP2A2, ATP2A3, ATP2B1, ATP2B2, ATP2B3, ATP2B4, ATP4A, ATP5F1A, ATP5F1B, ATP5F1C, ATP5PB, ATP5PO, ATP6AP1, ATP6V1A, ATP6V1B2, ATP6V1H, ATR, ATXN10, AUP1, B3GNT1,
BABAM2, BAG6, BCAP31, BSG, BTD, BTN2A1, BUB3, BZW2, CAD, CAMK2D, CAND1, CANX, CAP1, CAPN2, CAPRIN1, CAPZA1, CARD9, CARS1, CAT, CCNC, CCT2, CCT3, CCT5, CCT6A, CCT7,
CCT8, CD109, CD276, CD36, CD44, CDC37, CDK19, CDK2, CERS1, CHI3L1, CIP2A, CKAP4, CLCC1, CLGN, CLN5, CLPB, CLPTM1, CLPX, CLTC, CLU, CNOT10, CNOT11, CNOT3, COL5A1, COLGALT1,
COMT, COPA, COPB1, COPB2, COPE, COPG1, COPG2, CORO7, CPSF6, CPT1A, CRTAP, CSDE1, CSE1L, CSTF1, CSTF3, CTPS1, CTPS2, CTSD, CUL4A, CUL4B, CYB5R3, CYFIP1, CYFIP2, CYP51A1, CYRIA,
CYRIB, DARS1, DCTN2, DDB1, DDOST, DDX20, DHCR24, DHCR7, DHRS7, DHRS7B, DHX15, DHX9, DLST, DNAJA1, DNAJA2, DNAJB12, DNAJC9, DNASE2, DNM1, DNM1L, DNM2, DNM3, DOCK8, DPM1, DPP7,
DPYSL2, DSG1, DYNC1H1, DYNC1I2, DYNC1LI1, DYNC1LI2, ECE1, ECT2, EEF1D, EEF1G, EEF2, EFTUD2, EIF3B, EIF3D, EIF3F, EIF3H, EIF4A1, EIF4A2, EIF4G1, EIF4G3, ELMO2, EMC1, EMD, EPHX1, ERGIC3,
ERLIN1, ERLIN2, ERO1A, ESYT1, ESYT2, EXOC5, EXOSC10, EYS, FAF2, FANCD2, FAR1, FASN, FBN1, FBXO6, FDFT1, FKBP10, FKBP8, FKBP9, FOLR1, GAA, GALK1, GARS1, GART, GBA1, GCN1,
GDPD1, GFPT1, GFPT2, GLMP, GLUD1, GMPS, GNA12, GNA13, GNAI2, GNAI3, GNAL, GNAO1, GNAS, GNAT3, GNPAT, GNS, GOLGA2, GPAT4, GRK2, GRK3, GUSB, HACD3, HADHA, HADHB, HARS1,
HAT1, HAX1, HEATR1, HEATR3, HECTD1, HEXA, HLA-C, HM13, HNRNPD, HNRNPH1, HNRNPM, HNRNPR, HSD17B12, HSP90AA1, HSP90AA2P, HSP90AA4P, HSP90AB1, HSP90AB2P, HSP90AB4P, HSP90B1, HSPA13, HSPA1B, HSPA8, HSPA9, HSPD1,
HUWE1, HYOU1, IARS1, IDH1, IDH2, IGF2R, IKBIP, IKBKB, IKBKG, ILF3, ILKAP, IMMT, IMPDH2, IPO5, IPO7, IPO8, IPO9, ITGA3, ITGA5, ITGAV, ITGB1, ITGB2, KARS1, KCTD12, KHSRP,
KIF5A, KIF5B, KIF5C, KLC1, KLHDC2, KPNA2, KPNB1, KTN1, L1CAM, LAMA5, LAMC1, LAMP1, LAMP2, LANCL1, LARS1, LCP1, LETM1, LGALS3BP, LMAN2, LMBR1, LNPEP, LPCAT1, LPCAT2, LRPPRC, LRRC59,
LRRC8C, M6PR, MAN2B1, MAPK1, MARCKS, MARS1, MCM2, MCM4, MCM6, MDN1, MED12, MED13, MED13L, MED14, MED15, MED16, MED17, MED20, MED23, MED24, MED25, MED26, MED27, MED29, MED4,
MED8, MED9, MOGS, MON2, MSH2, MTA2, MTDH, MTX1, MYH9, MYO1E, MYO1F, NCAPG, NCEH1, NCKAP1L, NCLN, NCSTN, NDUFS1, NDUFS2, NDUFS3, NEK9, NIBAN1, NIPSNAP1, NLRX1, NONO, NOP58,
NPC1, NRDC, NRF1, NSDHL, NSF, NUCLEOLIN, NUP205, NUP210, NUP93, OGDH, OGDHL, OLA1, OPLAH, OSBPL8, OTULINL, P3H1, P4HA1, P4HTM, PABPC1, PABPC3, PABPC4, PAICS, PCBP1, PCBP2, PCYOX1,
PDCD6IP, PDHA1, PDHB, PDIA6, PFKL, PFKP, PGAM5, PGRMC1, PGRMC2, PHGDH, PIGR, PIGS, PIGT, PIKFYVE, PLA2G15, PLAA, PLEC, PLIN3, PLOD1, PLOD2, PLOD3, PLS1, PLS3, PLXNB2, PODXL2,
POFUT4, POLD1, POLR2A, POLR2B, PPA2, PPP1CA, PPP1CB, PPP1CC, PPP2CB, PPP2R2A, PPP6C, PPT1, PRKACA, PRKACB, PRKAG1, PRKAR2A, PRKCD, PRKDC, PRMT1, PRMT5, PRR4, PSAP, PSMC3, PSMC4, PSMC5,
PSMC6, PSMD1, PSMD11, PSMD12, PSMD13, PSMD14, PSMD2, PSMD3, PSMD6, PSMD7, PTGES2, PTK2B, PTOV1, PTPN1, PYCR2, QARS, RAB11A, RAB14, RAB2A, RAB4A, RAB5B, RAB5C, RAB6A, RAB7A, RAB8A,
RAD23B, RAI14, RARS1, RBBP4, RDH11, RDH13, RFC3, RNH1, RNPEP, RPL14, RPL3, RPLP0, RPN1, RPS6KA1, RPS6KA2, RPS6KA3, RRM1, RTN4, RUVBL1, SACM1L, SART3, SCAMP3, SCARB1, SCARB2, SCCPDH,
SCFD1, SCFD2, SCO2, SCYL1, SDHA, SEC22B, SEC23B, SEC61A1, SEC63, SEL1L, SERPINA1, SERPINB8, SERPINH1, SETD3, SF3A1, SFXN3, SGSH, SH3BP1, SHBG, SIAE, SLC1A5, SLC25A12, SLC25A13, SLC25A24, SLC25A3,
SLC25A5, SLC3A2, SLC7A5, SMARCB1, SMC1A, SMC3, SMURF2, SPAG5, SPTLC1, SPTLC2, SQOR, SRP68, SRP72, SRPRA, SRPRB, SSR1, STAT1, STAT3, STOM, STT3A, STT3B, STXBP2, SUCLA2, SUMF1, SUN2,
SURF4, SYNCRIP, TARS1, TBC1D15, TBCD, TECR, TFRC, TIMM10, TIMM50, TM9SF4, TMED9, TMEM161A, TMPO, TMX1, TMX3, TNPO1, TNPO2, TOM1L1, TOMM70, TOR1AIP1, TPBG, TPP1, TRAFD1, TRAP1, TREML2,
TRIM28, TRIM63, TRIP13, TSPEAR, TTI1, TUBA1B, TUBA1C, TUBAL3, TUBB, TUBB1, TUBB3, TUBB4A, TUBB4B, TUBB8, TUFM, TXNDC15, UBA1, UBA7, UBC, UBE3C, UBQLN4, UNC45A, UPF2, UQCRC2, USP15,
VAC14, VARS1, VAT1, VCP, VDAC2, VPS35, VPS37C, WASHC5, WDR77, WRNIP1, XPO1, XPO4, XPO5, XPO7, XPOT, XRCC4, XRCC5, XRCC6, YME1L1, YWHAB, YWHAE, YWHAG, YWHAQ, YWHAZ, ZMPSTE24,
ZWILCH
